GO term: RNA ligase (GTP) activity
Species: Drosophila melanogaster
Database: Gene Ontology annotations
Description: Catalysis of the joining of an RNA with 3'-phosphate or 2',3'-cyclic-phosphate ends to an RNA with 5'-hydroxy ends according to either (i) a 3'-end 3'-phospho-ribonucleotide-RNA + a 5'-end dephospho-ribonucleoside-RNA + GTP = a ribonucleotidyl-ribonucleotide-RNA + diphosphate + GMP; or (ii) a 3'-end 2',3'-cyclophospho-ribonucleotide-RNA + a 5'-end dephospho-ribonucleoside-RNA + GTP + H2O = a ribonucleotidyl-ribonucleotide-RNA + diphosphate + GMP + H+.
Identifier: GO:0170057
Synonyms: 3'-phosphate/5'-hydroxy nucleic acid ligase activity
Parent terms: is a RNA ligase activity
Aspect: molecular function
Evidence codes: IBA biological aspect of ancestor; IEA electronic annotation; ISS sequence or structural similarity

Genes annotated directly (1):
- RtcB (RtcB RNA ligase): enables, IEA; ISS; IBA
